Gene list: abnormal induced retinal neovascularization
Species: Mus musculus (genes given as human orthologs)
Database: Harmonizome dataset MPO Gene-Phenotype Associations
Description: any anomaly in the response to conditions which induce the pathological growth of vessels into the retina (Mammalian Phenotype Ontology, MP_0009660)
Link: http://www.informatics.jax.org/searches/Phat.cgi?id=MP:0009660
Set type: phenotype
Association: gene-phenotype associations from phenotyping studies of knockout mice
Measurement: association by various assays depending on phenotype

Genes (18):
F3 PTGS2 DLL4 NRP1 MMP2 LIF NOSTRIN ITGB3 BMPER MMP7 NOS2 ANGPTL4 BCL2 ADAM15 NRARP NOS3 MMP9 OPTC
